Organism: Homo sapiens
Source: Harmonizome dataset HMDB Metabolites of Enzymes
Set type: metabolite
Association: protein-metabolite associations by manual literature curation
Measurement: association by literature curation

Genes (34):
APOA1, APOA4, APOA5, APOB, APOC3, APOE, CD36, CEL, CES1, CETP, CPT1A, CPT1B, CPT2, DGAT1, DGAT2, LIPA, LIPC, LIPE, LIPF, LIPG, LPL, MGLL, MOGAT1, MOGAT2, MOGAT3,
MTTP, P4HB, PLB1, PNLIP, PNLIPRP1, PNLIPRP2, PNPLA3, PNPLA4, SLC27A1

Set: TG(22:5(4Z,7Z,10Z,13Z,16Z)/18:1(9Z)/20:5(5Z,8Z,11Z,14Z,17Z))
Link: http://www.hmdb.ca/metabolites/HMDB54993
